Organism: Homo sapiens
Source: DisGeNET, all sources
Class: Disease or Syndrome

Score 0.1 to 0.3 (7):
F2 GP1BA GP1BB ITGA2 ITGA2B ITGB3 CD109

Disease: Cephalhematoma due to birth trauma
UMLS: C0007722
